# ZNF318 (zinc finger protein 318)

Organism: Homo sapiens
Source: TransmiR v3, ChIP-seq

Level 1: binding at a predicted promoter (20):
- hsa-mir-10396a
- hsa-mir-10399
- hsa-mir-10401
- hsa-mir-12136
- hsa-mir-22
- hsa-mir-3648-1
- hsa-mir-3648-2
- hsa-mir-3677
- hsa-mir-3679
- hsa-mir-4485
- hsa-mir-4503
- hsa-mir-4793
- hsa-mir-5087
- hsa-mir-548s
- hsa-mir-626
- hsa-mir-6724-1
- hsa-mir-6724-3
- hsa-mir-6883
- hsa-mir-7-3
- hsa-mir-940

Level 2: binding at a promoter supported by high-throughput data (4):
- hsa-mir-3163
- hsa-mir-324
- hsa-mir-6512
- hsa-mir-6866
